# Aicardi-Goutieres syndrome 4

Organism: Homo sapiens
Source: GenCC gene-disease validity submissions

Genes (1):
- RNASEH2A (ribonuclease H2 subunit A): strong (autosomal recessive, Labcorp Genetics (formerly Invitae)) PMID:16845400 PMID:17846997; definitive (autosomal recessive, G2P) PMID:15870678; strong (autosomal recessive, PanelApp Australia) PMID:15870678 PMID:20301648

Identifier: MONDO:0012472
